# CBI_304, allen brain

Organism: Homo sapiens
Source: Human Reference Atlas ASCT+B tables
Organ: allen brain
References: Siletti, Kimberly et al. 2022. "Transcriptomic diversity of cell types across the adult human brain." bioRxiv. https://doi.org/10.1101/2022.10.12.511898; https://doi.org/10.1101/2022.10.12.511898

Gene markers (2):
RP11-274H24.2, SCGN

Located in: cerebellum
